Organism: Homo sapiens
Source: Harmonizome dataset GAD Gene-Disease Associations
Set type: disease
Association: gene-disease associations curated from genetic association studies
Measurement: genetic association by data aggregation from genome-wide association and other genetic association studies

Genes (8):
HLA-DRB1, HLA-A, HLA-DQA1, HLA-DPB1, HLA-DPA1, HLA-C, HLA-B, HLA-DQB1

Gene set: rubella vaccine response
disease cluster belonging to disease group immune (Genetic Association Database)
